Organism: Homo sapiens
Source: MSigDB 2026.2.Hs, GO biological process

Members (24):
CLECL1, LGALS9, HAVCR2, IL20RB, IL1RAP, SYK, IL33, IL20RA, TNFSF4, IL19, NLRP3, CD40LG, CD28, IRF4, ZP3, PRKCZ, FCER1G, PRKCQ, SLC7A5, GATA3, RARA, CD86, HLA-E, CEBPB

Gene list: GOBP_POSITIVE_REGULATION_OF_INTERLEUKIN_4_PRODUCTION
positive regulation of interleukin-4 production
Exact source: GO:0032753
